GO term: regulation of mRNA stability
Species: Schizosaccharomyces pombe
Database: Gene Ontology annotations
Description: Any process that modulates the propensity of mRNA molecules to degradation. Includes processes that both stabilize and destabilize mRNAs.
Identifier: GO:0043488
Parent terms: is a regulation of RNA stability; is a regulation of mRNA catabolic process
Child terms with annotated genes: regulation of mRNA stability involved in response to stress (3); mRNA stabilization (5); mRNA destabilization (50); regulation of nuclear-transcribed mRNA catabolic process, deadenylation-dependent decay (3)
Aspect: biological process
Evidence codes: IEA electronic annotation; ISS sequence or structural similarity; NAS non-traceable author statement

Genes annotated directly (2):
- mkt1 (post-transcriptional RNA stability regulator Mkt1): involved in, ISS
- vgl1 (vigilin): involved in, NAS

Genes annotated directly: involved in, IEA (4):
cid13, nab2, csx1, vts1

Further genes annotated to more specific terms (54):
- atp25 (ATP synthase complex assembly protein atp25)
- caf1 (CCR4-NOT core DEDD family RNase subunit Caf1)
- ste13 (DExD/H-box ATP-dependent RNA helicase DHH1)
- ccr4 (CCR4-Not complex subunit Ccr4)
- edc1 (protein Edc1)
- cid11 (poly(A) polymerase Cid11)
- not1 (CCR4-Not complex subunit Not1)
- csl4 (exosome subunit Csl4)
- rrp40 (exosome subunit Rrp40)
- cid16 (poly(A) polymerase Cid16)
- dcp2 (mRNA-decapping complex catalytic subunit Dcp2)
- mpf1 (meiotic PUF family protein 1)
- puf5 (pumilio family RNA-binding protein Puf5)
- pabp (major poly(A) binding protein Pabp/Pab1)
- pan2 (poly(A)-specific ribonuclease complex subunit Pan2)
- not3 (CCR4-Not complex subunit Not3/5)
- sck1 (serine/threonine protein kinase S6K family Sck1)
- rrp6 (exosome 3'-5' exoribonuclease subunit Rrp6)
- ksg1 (serine/threonine protein kinase Ksg1)
- rcd1 (CCR4-NOT complex subunit Rcd1)
- rrp42 (exosome subunit Rrp42)
- sup35 (eRF3-like class 2 translation release factor sup35)
- mmi1 (YTH family RNA-binding protein Mmi1)
- dis3 (3'-5' exoribonuclease subunit Dis3)
- upf2 (nonsense-mediated decay protein Upf2)
- zfs1 (zinc finger protein)
- rrp43 (exosome subunit Rrp43)
- puf2 (pumilio family RNA-binding protein Puf2)
- mtr3 (exosome complex component mtr3)
- pdc2 (topoisomerase II-associated deadenylation-dependent mRNA-decapping factor)
- cid1 (terminal uridylyltransferase Cid1)
- puf1 (RNA-binding protein)
- nhm1 (m7G(5')pppN diphosphatase)
- crp79 (poly(A)-binding protein Crp79)
- puf3 (pumilio family RNA-binding protein Puf3)
- SPOM_SPBC9B6.11C (CCR4/nocturin family endoribonuclease)
- rrp4 (exosome subunit Rrp4)
- pan3 (poly(A)-specific ribonuclease complex subunit Pan3)
- upf1 (ATP-dependent RNA helicase Upf1)
- ppk26 (PAN complex subunit Ppk26)
- not2 (CCR4-Not complex subunit Not2)
- rnc1 (RNA-binding protein Rnc1)
- dis32 (3'-5'-exoribonuclease Dis32)
- lsm1 (mRNA-decapping complex subunit Lsm1)
- rrp41 (exosome 3'-5' phosphorolytic exoribonuclease Rrp41)
- mpf2 (meiotic pumilio family RNA-binding protein Mpf2)
- puf4 (RNA-binding protein)
- rrp46 (exosome subunit Rrp46)
- cti1 (Cut3-interacting exosome subunit Cti1)
- rrp45 (exosome subunit Rrp45)
- ski2 (Ski complex RNA helicase Ski2)
- not11 (protein Not11)
- dcp1 (mRNA-decapping complex regulatory subunit Dcp1)
- mot2 (CCR4-Not complex subunit Mot2)
